# GCACUUG

Organism: Gallus gallus
Source: miEAA, miRBase Seed family mature

microRNAs (1):
- gga-miR-1747-5p
